GOBP_OLIGODENDROCYTE_DEVELOPMENT
Homo sapiens, MSigDB 2026.2.Hs, GO biological process

oligodendrocyte development

Exact source: GO:0014003

Members (33):
ABCA2, B4GALT5, B4GALT6, CADM4, CD9, CFH, CLU, CNTN1, CNTNAP1, EIF2B1, EIF2B2, EIF2B3, EIF2B4, EIF2B5, FA2H, GPM6B, GSTP1, HES5, LPAR1, LYN, MAG, MIOS, MIR26A1, MYRF, NSUN5,
OLIG1, PLP1, PTEN, SOX10, SOX11, TENM4, TGFB1, TPPP
